# Endometrioma

Organism: Homo sapiens
Source: Enrichr library DisGeNET
Set type: genes associated with a disease
Resource: https://www.disgenet.org

Genes (228):
ABCC4, ABCC9, ABI3BP, ACTA2, AKR1B1, AKR1C1, AKR1C2, AKR1C3, AKT1, ANKH, ANKRD1, ANO4, AR, AREG, ARHGAP28, ARNT, BIRC3, BMP7, BRD8, C1R, CADM1, CCNE2, CD226, CD44, CD55,
CD68, CDKN2B-AS1, CFD, CLDN1, CNIH3, CNR1, COPS2, CPM, CTNNB1, CXCL14, CXCL8, CYB5A, CYP19A1, CYP26A1, CYP2B6, DCSTAMP, DDX5, DEPP1, DICER1, DIO2, DKK1, DNMT3B, DNMT3L, DUSP1, EGFR,
ELAVL1, ENPP1, ERBB2, ERRFI1, ESR1, ESR2, ETS1, F2RL1, FAM180A, FBLN1, FBN1, FGF10, FGFR2, FKBP5, FMO2, FOS, FOXO1, FST, GNRHR, GORASP1, GPER1, GPX3, GREB1, HBEGF, HDAC1,
HDAC2, HERC5, HLA-DPB1, HMGA1, HMOX1, HS3ST3B1, HSD17B1, HSD17B2, ICAM1, IDO1, IFIT1, IFNGR1, IGF1, IGFBP1, IGFBP6, IHH, IL15, IL1B, IL1R1, IL4, IL6, IL7R, IMPA2, INHBE, ITGA2,
ITGB1, ITGB3BP, ITGB8, KLF13, KLF9, KRAS, LAMB1, LEPR, LMOD1, LRRK2, LTF, MAOA, MAOB, MAP2K1, MED1, MED14, MED16, MED17, MED4, MIR125A, MIR196B, MIR21, MIR210, MIR222, MIR29C,
MIR34A, MIR449B, MMP2, MMP3, MMP9, MTA1, MTA2, MTOR, MUC16, MYC, MYLIP, NBR1, NCOA1, NCOA6, NCOR1, NDNF, NECTIN1, NECTIN3, NECTIN4, NEDD4L, NEFM, NFKB1, NGF, NR1D2, NR2C1,
NR2C2, NR2F2, NR2F6, NR3C1, NR3C2, NR4A1, NR5A1, NRP1, NTRK3, OLFM4, OSR2, PAK4, PAPPA, PAX2, PGR, PHB1, PLA2G2A, PLXNC1, PPARGC1A, PRL, PRLR, PTEN, PTGER2, PTGER4, PTGFR,
PTGS2, PTP4A3, RARB, RASGRP1, RASL11A, RBPJ, RELA, RGS4, RORB, RXFP1, SCGB3A1, SELENOP, SERPINE1, SLC16A6, SLC1A1, SLC20A1, SLC40A1, SLC7A8, SLPI, SMPDL3A, SMR3B, SPARCL1, SRD5A1, SRD5A2, SST,
STC2, SUCLG2, SULF2, SYP, SYT1, TACSTD2, TAGLN, TET1, TET3, TGFB2, THBS1, THRA, TIMP1, TMT1A, TNC, TNF, TOB1, TP53, TRH, TSLP, TXNIP, TYMP, UST, VCAN, VEGFA,
VEGFC, WNK1, XIAP
